# maintenance of postsynaptic specialization structure

Organism: Gallus gallus
Source: Gene Ontology annotations
Aspect: biological process
Evidence codes: IEA electronic annotation

A process which maintains the organization and the arrangement of proteins in the presynaptic specialization.

Genes annotated directly (2):
- RAPSN (receptor associated protein of the synapse): involved in, IEA
- CADM1 (cell adhesion molecule 1): involved in, IEA

Further genes annotated to more specific terms (5):
CSMD2 DLG1 DLG2 DLG3 PRICKLE1

Identifier: GO:0098880
Parent terms: is a postsynaptic density organization; is a maintenance of synapse structure
Child terms with annotated genes: maintenance of postsynaptic density structure (5)
